Organism: Homo sapiens
Source: Enrichr library Rummagene kinases
Set type: gene sets mined from supplementary tables of open-access papers
Resource: https://rummagene.com/

Genes (11):
- H1-2 (H1.2 linker histone, cluster member)
- CTNND1 (catenin delta 1)
- HNRNPU (heterogeneous nuclear ribonucleoprotein U)
- HNRNPM (heterogeneous nuclear ribonucleoprotein M)
- H1-4 (H1.4 linker histone, cluster member)
- MASTL (microtubule associated serine/threonine kinase like)
- RANBP2 (RAN binding protein 2)
- NPM1 (nucleophosmin 1)
- UBAP2L (ubiquitin associated protein 2 like)
- TUBA1C (tubulin alpha 1c)
- EEF1D (eukaryotic translation elongation factor 1 delta)

Gene list: PMC9217955-41598 2022 14933 MOESM8 ESM.xlsx-Dataset Comparisons-11 Common Elements In MASTL-IP Hermida And Our In Cello MASTL
Study: PMC9217955
